Organism: Homo sapiens
Source: ChEA3 tissue library, upper GI
Content: genes co-expressed with the factor in samples of this tissue

Co-expressed genes (300):
RP11-1036F1.1, RP1-232L22__A.1, ENO1P2, NPM1P4, SERPINB6, SPDYE7P, NF1P8, COLEC10, PFN3, EXTL1, TSPAN10, RPL5P25, RP11-157L10.1, CFAP300, HGF, WBP4, NPIPA2, CDC25A, TRMT6, AC021106.1, TXNP3, RP1-95L4.4, RP4-700A9.1, RP11-190G13.4, ZNF691,
CTD-2061E19.1, AGER, NANOGNBP3, AP000619.5, CZIB, RP4-633I8.3, RP11-115L11.1, RP11-767N6.2, ZFP69B, SETP20, LINC02210, RGPD3, AC104308.2, RP11-277B15.1, YJU2, FKBP1B, RP11-429A20.2, HNRNPA1P21, AURKC, RP4-612C19.1, TEX29, GJC2, DNAH8, RP11-681N23.1, DDA1,
TRIM63, RPL21P38, RP11-416L21.1, ARHGAP42P5, RNF2, TOR2A, HOXB2, PPARG, RP11-175P13.3, GGPS1, ZIC5, ARR3, RP11-448G4.2, MISO1, ZNF706, RBBP8NL, CLCN2, MRPS26, AMHR2, ATG12, FTLP5, RPL30P14, SSNA1, ISY1, RP11-7G12.1,
NAT9, C22orf46P, RP11-278L15.6, MICU1, IL18RAP, AC009413.2, MRPL49, PRSS55, SHLD1, SP110, SERTAD3, CDC34, RWDD4, AC110615.1, CARF, ZSCAN12, RNF5, CTB-102L5.4, MSH5, ZBTB11, RP11-1267H10.4, COQ4, USP21, ESYT3, CCKBR,
TMEM14C, POLR2J2, CYP2W1, RUNX1T1, AMDHD2, AC009977.1, STK32C, EXOSC4, HDHD3, SLC6A16, RPS14, RP11-864I4.1, ECH1, TOMM20L, MOCS1, CTD-3105H18.18, QPRT, BORCS6, GPATCH3, RP5-1056L3.3, PA2G4P4, CEMP1, ZNF24, NXT1, RP11-644F5.17,
CTD-2528L19.3, FXYD1, AC008280.1, NTPCR, RPL7P31, DPY19L2P4, RPL21P40, SERINC4, SH3GL1P1, RP1-102E24.1, PLPPR2, EEF2KMT, ADSS2, RMDN1, ST3GAL4, PAXIP1, PPIAP11, DPPA2, SUMO2P17, OTX2, COL8A2, PPP2R5D, RP11-218F4.2, RP11-687F6.4, AGXT,
VIPAS39, NUPR2, AC013474.4, RIDA, CACTIN, RPS12P23, KIF4B, OR6R2P, RPS3AP49, RP11-25H11.1, ZNF582, NOD1, FMC1-LUC7L2, AC018892.9, GPHN, RPS15AP38, CELP, TMLHE, C4orf33, ID2, PRMT1, OSGEPL1, AC004692.5, ARL16, ZDHHC8BP,
CLEC11A, RPL12P17, CLNK, AAAS, ZNF629, E4F1, RBMX2P5, ARL14, ADRA2B, SIRT3, CSAD, FAM110B, MX1, LPAL2, HNRNPCP1, NSRP1, INTS8, FABP2, PLEKHJ1, DXO, DOCK4, SIRPB1, MTND6P4, LGALS2, CHI3L1,
BSCL2, LRRTM1, BAG2, CEBPZ, NT5C3B, FCMR, EEF1E1, CDK4, SIGLEC8, YAE1, BOLA1, MRPL54, RPL27A, RP11-1035H13.3, QTGAL, SYDE1, UCK1, MED15P9, ABHD12B, TMEM205, MOB1B, SHD, NPRL2, THBS4, TRPC4AP,
STAT4, PFDN4, FFAR4, SCN1A, STAG3L2, AC093716.1, RP13-1032I1.10, CFL1P5, RPL10P1, KCNQ3, S100PBP, TRIM46, PFN4, CSTL1, MRPL39, RTL8A, CHRNE, CYP8B1, ZNF511, TUNAR, FOXS1, GPR108, CTF1, RPL12P26, PDCD7,
RPS3AP43, RPL3P1, PTRHD1, PQBP1, FAM89B, DDIAS, FABP7, RAB18, AMZ2P1, CCN2, GNRH1, SPDYE12, METTL9, PAQR6, NIP7, KLRK1, MTCH2, CTC-487M23.8, NANOS3, TBCD, SEC11A, ARIH2OS, RP11-471B18.1, DHX33, RPS29P6,
ARHGAP23, AIRIM, TXNL4A, SIX4, RPL7P10, WIZ, KLHL3, RP11-1134I14.2, CGRRF1, MMP19, SMIM29, PNPT1, RP11-613F7.1, AFG3L1P, RPLP1, AP000936.1, RNFT1, MZT2A, C1QTNF9B, RP11-113A11.1, MSH5-SAPCD1, ZNF611, TNFAIP6, NAGLU, THEMIS

Transcription factor: ETV2 (ETS variant transcription factor 2)
